negative regulation of protein-containing complex assembly
Canis lupus familiaris, Gene Ontology annotations

Any process that stops, prevents, or reduces the frequency, rate or extent of protein complex assembly.

Identifier: GO:0031333
Synonyms: down regulation of protein complex assembly; down-regulation of protein complex assembly; downregulation of protein complex assembly
Parent terms: is a regulation of protein-containing complex assembly; is a negative regulation of cellular component organization
Regulates: negatively regulates protein-containing complex assembly
Child terms with annotated genes: negative regulation of RNA polymerase II transcription preinitiation complex assembly (2); negative regulation of protein polymerization (45); negative regulation of protein oligomerization (2); negative regulation of integrin activation (1); negative regulation of SNARE complex assembly (1); negative regulation of AIM2 inflammasome complex assembly (1); negative regulation of non-canonical inflammasome complex assembly (1); negative regulation of NLRP3 inflammasome complex assembly (12); negative regulation of formation of translation preinitiation complex (1); negative regulation of VCP-NPL4-UFD1 AAA ATPase complex assembly (1); negative regulation of Wnt-Frizzled-LRP5/6 complex assembly (1); negative regulation of shelterin complex assembly (1); negative regulation of beta-catenin-TCF complex assembly (1)
Aspect: biological process
Evidence codes: IEA electronic annotation; ISS sequence or structural similarity

Genes annotated directly (1):
- CLU (clusterin): involved in, IEA; ISS (has output BAK complex)

Genes annotated directly: involved in, IEA (16):
ULK1, IFT54, OPRD1, HDAC6, TFIP11, AIDA, CRYAB, SOST, SORL1, NOP53, RAF1, TMC8, GSK3B, RIOK3, PRKCZ, EP300

Further genes annotated to more specific terms (69):
FLII, SVIP, LMOD3, DKK1, JMJD6, MYADM, CAPZA2, SSH1, SSH2, TWF1, PRKCD, SVIL, CARD8, STMN2, ABHD8, ADD2, ZNFX1, ZDHHC12, ARFGEF1, HIP1R, LMOD1, CPTP, SPTB, AVIL, TRIM65,
ADD1, VIL1, KANK2, THRA, SNCA, CAPG, TWF2, ADD3, TUBB4A, ANKRD27, ZNF827, EML2, SPTBN1, CAPZA3, RPL13A, FAM120A, VILL, OGT, TMOD1, TBCD, TRIM11, GSN, DACT1, SPTBN2, MEFV,
SSH3, SCIN, TMOD4, TREM2, INPP5J, TMOD3, JAM3, NLRC3, CDH5, FBXL2, KANK3, KANK1, LMOD2, LOC612266, HMGB1, CLIP3, KANK4, CAPZB, ABHD17A
